Organism: Danio rerio
Source: FishEnrichr library Phenotype GeneRIF Predicted zscore
Set type: genes predicted for the term from their co-expression with genes already linked to it

Genes (111):
- acvr1l (activin A receptor, type 1 like)
- acvr2ba (activin A receptor type 2Ba)
- akap12b (A-kinase anchoring protein 12b)
- aplnrb (apelin receptor b)
- asb11 (ankyrin repeat and SOCS box containing 11)
- aspm (assembly factor for spindle microtubules)
- caprin2 (caprin family member 2)
- ccnd1 (cyclin D1)
- cdc25b (cell division cycle 25B)
- cdc6 (cell division cycle 6 homolog (S. cerevisiae))
- cdh1 (cadherin 1, type 1, E-cadherin (epithelial))
- cdt1 (chromatin licensing and DNA replication factor 1)
- chd7 (chromodomain helicase DNA binding protein 7)
- cldne (claudin e)
- cnot8 (CCR4-NOT transcription complex, subunit 8)
- ctbp1 (C-terminal binding protein 1)
- ctcf (CCCTC-binding factor (zinc finger protein))
- ctnna1 (catenin alpha 1)
- ctnnb2 (catenin, beta 2)
- cyp26a1 (cytochrome P450 family 26 subfamily A member 1)
- ddx39ab (DExD-box helicase 39Ab)
- ddx46 (DEAD-box helicase 46)
- desi2 (desumoylating isopeptidase 2)
- dhx33 (DEAH-box helicase 33)
- dock1 (dedicator of cytokinesis 1)
- dtl (denticleless E3 ubiquitin protein ligase adapter)
- dvl2 (dishevelled segment polarity protein 2)
- elavl1a (ELAV like RNA binding protein 1a)
- elovl7b (ELOVL fatty acid elongase 7b)
- eomesa (eomesodermin homolog a)
- epb41l5 (erythrocyte membrane protein band 4.1 like 5)
- epcam (epithelial cell adhesion molecule)
- esco2 (establishment of sister chromatid cohesion N-acetyltransferase 2)
- ezh2 (enhancer of zeste 2 polycomb repressive complex 2 subunit)
- fbl (fibrillarin rRNA 2'-O-methyltransferase)
- fgfr1a (fibroblast growth factor receptor 1a)
- foxa3 (forkhead box A3)
- ftr82 (finTRIM family, member 82)
- fzd7b (frizzled class receptor 7b)
- galnt3 (UDP-N-acetyl-alpha-D-galactosamine:polypeptide N-acetylgalactosaminyltransferase 3 (GalNAc-T3))
- gdf3 (growth differentiation factor 3)
- gna13b (G protein subunit alpha 13b)
- gpc4 (glypican 4)
- grhl1 (grainyhead like transcription factor 1)
- grhl3 (grainyhead like transcription factor 3)
- gsc (goosecoid)
- gspt1l (G1 to S phase transition 1, like)
- has2 (hyaluronan synthase 2)
- hcfc1a (host cell factor C1a)
- hdac1 (histone deacetylase 1)
- her11 (hairy-related 11)
- her5 (hairy-related 5)
- hmmr (hyaluronan mediated motility receptor)
- irag2 (inositol 1,4,5-triphosphate receptor associated 2)
- irx7 (iroquois homeobox 7)
- itpr3 (inositol 1,4,5-trisphosphate receptor, type 3)
- jmjd6 (jumonji domain containing 6, arginine demethylase and lysine hydroxylase)
- klf17 (KLF transcription factor 17)
- lft1 (lefty1)
- lft2 (lefty2)
- llgl2 (LLGL scribble cell polarity complex component 2)
- lnx2b (ligand of numb-protein X 2b)
- med24 (mediator complex subunit 24)
- mtrex (Mtr4 exosome RNA helicase)
- mxtx2 (mix-type homeobox gene 2)
- mych (myelocytomatosis oncogene homolog)
- nanog (nanog homeobox)
- ncapd2 (non-SMC condensin I complex, subunit D2)
- ncaph (non-SMC condensin I complex, subunit H)
- noto (notochord homeobox)
- nucleolin (nucleolin multifunctional protein)
- pak4 (p21 protein (Cdc42/Rac)-activated kinase 4)
- pard6gb (par-6 family cell polarity regulator gamma b)
- plxnb2a.1 (plexin b2a, tandem duplicate 1)
- pnn (pinin, desmosome associated protein)
- pou5f3 (POU domain, class 5, transcription factor 3)
- pwp2h (PWP2 small subunit processome component)
- rac1a (Rac family small GTPase 1a)
- racgap1 (Rac GTPase activating protein 1)
- rad21a (RAD21 cohesin complex component a)
- rarab (retinoic acid receptor, alpha b)
- rbpja (recombination signal binding protein for immunoglobulin kappa J region a)
- ror2 (receptor tyrosine kinase-like orphan receptor 2)
- rrm2 (ribonucleotide reductase M2 polypeptide)
- sall4 (spalt-like transcription factor 4)
- sass6 (SAS-6 centriolar assembly protein)
- scrib (scribble planar cell polarity protein)
- slc43a1a (solute carrier family 43 member 1a)
- smad5 (SMAD family member 5)
- smarca4a (SWI/SNF related BAF chromatin remodeling complex subunit ATPase 4a)
- snai1a (snail family zinc finger 1a)
- sox11b (SRY-box transcription factor 11b)
- sp1 (sp1 transcription factor)
- ssrp1a (structure specific recognition protein 1a)
- st14a (ST14 transmembrane serine protease matriptase a)
- stm (starmaker)
- tbp (TATA box binding protein)
- tbx16 (T-box transcription factor 16)
- tdgf1 (teratocarcinoma-derived growth factor 1)
- tjp3 (tight junction protein 3)
- tmprss4a (transmembrane serine protease 4a)
- tnpo2a (transportin 2a)
- ttk (ttk protein kinase)
- uhrf1 (ubiquitin-like with PHD and ring finger domains 1)
- vangl2 (VANGL planar cell polarity protein 2)
- vgll4l (vestigial like 4 like)
- vox (ventral homeobox)
- vrtn (vertebrae development associated)
- wnt11 (wingless-type MMTV integration site family, member 11)
- wnt8a (wingless-type MMTV integration site family, member 8a)
- znf574 (zinc finger protein 574)

Gene set: oral epithelium
